microRNA set: maturation of 5S rRNA (GO:0000481)
Species: Homo sapiens
Database: miEAA, GO Annotations indirect mature

microRNAs (3):
- hsa-miR-16-5p
- hsa-miR-615-3p
- hsa-miR-222-3p
